Organism: Homo sapiens
Source: Gene Ontology annotations
Aspect: biological process
Evidence codes: IEA electronic annotation

Genes annotated directly: involved in, IEA (11):
- TGFB3
- ACVR1C (activin A receptor type 1C)
- SMAD9 (SMAD family member 9)
- SMAD3 (SMAD family member 3)
- SMAD6 (SMAD family member 6)
- SMAD4 (SMAD family member 4)
- SMAD5 (SMAD family member 5)
- SMAD1 (SMAD family member 1)
- TGFB2
- SMAD7 (SMAD family member 7)
- TGFB1

Further genes annotated to more specific terms (131):
FSHB BMP8A TGFBRAP1 FMOD GDF3 TMEM100 BMPR2 LEFTY1 PDCD4 DAB2 LTBP3 BMPR1B PTK2 SLC39A5 TMEM119 BMP2 TGFBR2 EID2 DUSP22 GDF10 MIR26A1 JUN TGFBR1 MIR30A GDF5
DLX3 SCUBE2 SCX GDF11 USP9X HFE PARP1 GCNT2 SIRT1 GDF1 RGMB PPARG HIVEP1 MAPK3 ACVR1B CDH5 RGMA CRIPTO FURIN ZYX ZFYVE9 USP15 TGFBR3L ACVR1 NODAL
BMP5 ITGB5 LEFTY2 APPL1 ZMIZ1 BMP10 MIR183 AMHR2 MIR212 FNTA MAP3K7 GDF15 RUNX2 BMP6 PSG9 BMP8B DDX5 CITED2 INHBB MEGF8 SPI1 NFIA ACVRL1 APPL2 NOG
ATF2 SCUBE3 ADAM9 SACK1G NLK FERMT2 CFC1B BMP4 CHRD ARRB2 ENG FOS SCUBE1 CFC1 BMPER CLDN5 USP9Y DLX5 WFIKKN1 MIR21 PTPRK GDF2 COL1A2 TGFBR3 GDF9
ACVR2B INHBA STAT3 MSTN SMURF1 HPGD DAND5 BMPR1A COL3A1 HJV BMP7 POU5F1 CITED1 LTBP2 ACVR2A SOSTDC1 CRIPTO3 SMAD2 CCN3 SKI SRC CDKN2B PXN GDF7 WFIKKN2
CREB1 FOXH1 GDF6 RGCC LRRC32 ID1

GO term: transforming growth factor beta receptor superfamily signaling pathway
The series of molecular signals initiated by an extracellular ligand binding to a member of the transforming growth factor receptor superfamily, and ending with the regulation of a downstream cellular process, e.g. transcription.
Identifier: GO:0141091
Synonyms: TGF-beta receptor superfamily signaling pathway; TGF-beta receptor superfamily signalling pathway; TGFbeta receptor superfamily signaling pathway; TGFbeta receptor superfamily signalling pathway; transforming growth factor beta receptor superfamily signalling pathway
Parent terms: is a cell surface receptor protein serine/threonine kinase signaling pathway
Child terms with annotated genes: transforming growth factor beta receptor signaling pathway (82); BMP signaling pathway (64); activin receptor signaling pathway (29)
